# RMFR

Organism: Caenorhabditis elegans
Source: WormBase anatomy annotations

Ring motor neuron/interneuron

Genes expressed here (10):
- cho-1 (High-affinity choline transporter 1): WBPaper00049020
- lim-4 (LIM/homeobox protein lim-4): WBPaper00060123; WBPaper00060815
- unc-42 (Homeobox protein unc-42): WBPaper00060123; WBPaper00060815; WBPaper00061549
- zag-1 (Zinc finger E-box-binding homeobox protein zag-1): WBPaper00055360; WBPaper00060123
- mpz-1 (PDZ domain-containing protein): WBPaper00028370
- C35E7.11 (Glutamic acid-rich protein-like): WBPaper00024994
- lgc-38 (Gamma-aminobutyric acid receptor subunit beta): WBPaper00050266
- ser-1 (G-protein coupled receptors family 1 profile domain-containing protein): WBPaper00028370
- lin-41 (Protein lin-41): WBPaper00061922
- unc-17 (Vesicular acetylcholine transporter unc-17): WBPaper00049020

Genes expressed here: WBPaper00060123 (15):
ceh-100, ceh-21, ceh-27, ceh-30, ceh-38, ceh-39, ceh-41, ceh-44, ceh-48, ceh-58, ceh-74, ceh-82, ceh-88, ceh-89, cog-1

Genes expressed here: WBPaper00060815 (4):
- flp-12 (FMRF-Like Peptide)
- dop-6 (G-protein coupled receptors family 1 profile domain-containing protein)
- dop-2 (Dopamine receptor 2)
- glr-1 (Glutamate receptor 1)

Identifier: WBbt:0005018
Parent terms: is a head neuron; is a RMF; part of ventral ganglion (ant)
